E2F1 (E2F transcription factor 1)
Homo sapiens, ChEA3 tissue library, muscle

Content: genes co-expressed with the factor in samples of this tissue

Co-expressed genes (300):
ZWINT, TIMELESS, PKMYT1, RECQL4, RAD54L, DDX12P, ASF1B, MCM4, TYMS, FOXM1, FANCA, TEDC2, NCAPH, LIG1, CDCA5, CDC45, MCM7, KIFC1, NCAPG2, MCM2, MYBL2, POLD1, MCM3, CENPU, MCM6,
CHTF18, RRM2, TK1, TACC3, MCM10, CDC6, GINS2, FANCI, DSN1, FANCG, EME1, LMNB1, PLK4, SPAG5, PRC1, RFC2, CENPH, TROAP, DTL, DNMT1, KIF4A, TRIP13, RAD51AP1, MCM5, NCAPD3,
RNASEH2A, CDK2, FEN1, CENPO, GTSE1, NUSAP1, FBXO5, HASPIN, BLM, KIF2C, RAD51, EZH2, CDCA8, NCAPG, TICRR, BIRC5, NUF2, GINS1, RUMY2, CDK1, RUMY4, RFC3, USP1, DHFR, TUBA1B,
TCF19, TPX2, RFC4, SMC4, PSMC3IP, ESPL1, E2F2, POC1A, UBE2C, KIF11, PASK, MSH2, NSD2, TMPO, KIF18B, PSRC1, LMNB2, KIF15, IPO9, CHAF1A, CNIH2, ZWILCH, SKA3, PIMREG, CENPM,
CCNE2, MAD2L1, NCAPD2, PAICS, NASP, C21orf58, JPT2, ERCC6L, EXO1, DEPDC1B, MELK, CIP2A, CDT1, ORC1, PCNA, NEMP1, CDCA7, CENPA, CDC7, KIF23, IQGAP3, DNA2, CDC25A, PLK1, NDC1,
BUB1B, RUMY1, DCLRE1B, ILF3, RMI2, SAE1, DEPDC1, GINS4, MIS18A, UBE2T, AC004381.6, CDCA4, ZNF367, TONSL, KIF22, POLA2, AURKB, DBF4, CEP72, RBBP4, CKAP2L, MTFR2, CDC20, SUPT16H, RFC5,
WDR76, NUP188, ZNF887P, RRM1, RAC3, HDAC1, CDC25C, NEIL3, TOP2A, RCC2, CAD, AURKA, RFWD3, TUBB, SMC1A, CLSPN, DSCC1, PBK, POLE2, SLC25A10, SAPCD2, NUP85, TMSB15A, UBE2S, MASTL,
TRAIP, SRSF2, ANP32E, CSE1L, HJURP, HMGN1, SMC2, MKI67, RP11-22B23.1, CCNB1, BUB1, SNRPB, TTK, NUP205, KHSRP, DONSON, HELLS, APOBEC3B, ATAD2, TP73, POLQ, KHDRBS1, HDAC2, RACGAP1, CCNA2,
HNRNPAB, TUBB4B, CENPK, ILF2, MSH6, C9orf40, RPL7A, RUMY3, PODXL2, ARHGAP11A, WDHD1, XRCC6, SHCBP1, FANCD2, ARHGAP19, HMGN2, PKN3, TOPBP1, DHX9, MXD3, RPS2, INCENP, ANLN, TUBG1, PTBP1,
HNRNPD, SCML2, SP9, STMN1, HMGB3, UHRF1, SSRP1, BUB3, GMNN, PRPSAP2, CSTF2, PABIR2, PRMT6, NONO, CDCA3, RBBP8, XPO5, ARF1, VRK1, GPRIN1, ELAVL1, SMPD4, RRP1B, CEP55, DDX11,
CCT4, NDC80, H2AX, NOLC1, KNTC1, DNAJC9, PRIM1, RBBP7, FIGNL1, STIL, SGO2, FBL, PFAS, PPIA, SRSF1, TCOF1, HNRNPK, AMH, DYNC2I2, RP11-599J14.2, SMARCD1, CCT8, TMEM106C, BRIP1, BRCA1,
HMMR, CIT, CHEK1, H2AZ1, HNRNPA1, CENPE, KPNB1, DDX39A, RAD18, XRCC5, SENP3, BORA, KIF18A, UBR7, HNRNPA3, MCIDAS, CDCA2, CKAP2, FSD1, SACK1D, DLGAP5, EWSR1, UBE2SP2, SKA2, THOC3
